Organism: Mus musculus
Source: miEAA, NPInter mature

microRNAs (6):
- mmu-miR-186-3p
- mmu-miR-204-5p
- mmu-miR-211-5p
- mmu-miR-322-3p
- mmu-miR-325-3p
- mmu-miR-7670-3p

microRNA set: Elavl2
